GO term: tail-anchored membrane protein insertion into ER membrane
Species: Homo sapiens
Database: Gene Ontology annotations
Description: A process of protein insertion into the endoplasmic reticulum (ER) membrane in which a tail-anchored (TA) transmembrane protein is incorporated into an endoplasmic reticulum (ER) membrane. TA transmembrane protein, also named type II transmembrane proteins, contain a single C- terminal transmembrane region.
Identifier: GO:0071816
Synonyms: protein insertion of tail-anchored membrane proteins into ER membrane; tail-anchored membrane protein insertion into endoplasmic reticulum membrane; type II transmembrane protein insertion into ER membrane
Parent terms: is a protein insertion into ER membrane
Aspect: biological process
Evidence codes: IBA biological aspect of ancestor; IDA direct assay; IEA electronic annotation; IMP mutant phenotype

Genes annotated directly (17):
- BAG6 (BAG cochaperone 6): involved in, IDA PMID:20676083; IDA PMID:25535373
- CAMLG (calcium modulating ligand): involved in, IMP PMID:23041287; IDA PMID:27226539; IBA
- EMC1 (ER membrane protein complex subunit 1): involved in, IDA PMID:29242231; IBA
- EMC10 (ER membrane protein complex subunit 10): involved in, IDA PMID:29242231; IBA
- EMC2 (ER membrane protein complex subunit 2): involved in, IDA PMID:29242231; IBA
- EMC3 (ER membrane protein complex subunit 3): involved in, IDA PMID:29242231; IBA
- EMC4 (ER membrane protein complex subunit 4): involved in, IDA PMID:29242231
- EMC6 (ER membrane protein complex subunit 6): involved in, IDA PMID:29242231; IMP PMID:29242231; IMP PMID:34918864; IBA
- EMC7 (ER membrane protein complex subunit 7): involved in, IDA PMID:29242231
- EMC8 (ER membrane protein complex subunit 8): involved in, IDA PMID:29242231; IBA
- EMC9 (ER membrane protein complex subunit 9): involved in, IDA PMID:29242231; IBA
- GET1 (guided entry of tail-anchored proteins factor 1): involved in, IMP PMID:23041287; IDA PMID:27226539; IEA; IBA
- GET3 (guided entry of tail-anchored proteins factor 3, ATPase): involved in, IMP PMID:23041287; IDA PMID:25535373; IMP PMID:31461301; IBA; 1 more
- GET4 (guided entry of tail-anchored proteins factor 4): involved in, IMP PMID:20676083; IDA PMID:25535373
- MMGT1 (membrane magnesium transporter 1): involved in, IDA PMID:29242231; IMP PMID:29242231; IMP PMID:34918864; IBA
- SGTA (small glutamine rich tetratricopeptide repeat co-chaperone alpha): involved in, IDA PMID:25535373
- UBL4A (ubiquitin like 4A): involved in, IMP PMID:20676083; IDA PMID:25535373; IBA

Complexes and other annotated entities (2):
- Endoplasmic reticulum membrane complex, EMC8 variant: involved in, IDA PMID:29242231
- Endoplasmic reticulum membrane complex, EMC9 variant: involved in, IDA PMID:29242231
